Organism: Gallus gallus
Source: miRDB v6.0
Method: targets predicted by MirTarget, scored from 50 to 100; a score above 80 is most likely real

Predicted targets, score 80 to 90 (10):
BCL11A, BEND4, CCDC146, CCNY, CDKN1B, DLL4, EPG5, FAM76A, JPH1, KIZ

Predicted targets, score 90 to 100 (2):
- PPP1R13B (protein phosphatase 1 regulatory subunit 13B)
- RTN4 (reticulon 4)

Transcript models since retired from RefSeq, score 80 or more (8):
- XM_015283369
- XM_015283364
- XM_015275763
- XM_015283373
- XM_015283370
- XM_015283365
- XM_015283371
- XM_015283367

microRNA: gga-miR-1629
